CDP-glycerol diphosphatase activity
Sus scrofa, Gene Ontology annotations

Catalysis of the reaction: CDP-glycerol + H2O = sn-glycerol 3-phosphate + CMP + 2 H+.

Identifier: GO:0047734
Synonyms: CDP-glycerol pyrophosphatase activity
Parent terms: is a pyrophosphatase activity
Aspect: molecular function
Evidence codes: IBA biological aspect of ancestor; IEA electronic annotation

Genes annotated directly (1):
- ADPRM (ADP-ribose/CDP-alcohol diphosphatase, manganese dependent): enables, IEA; IBA
